microRNA set: 9+0 non-motile cilium
Species: Mus musculus
Database: miEAA, miRPathDB GO Cellular component mature

microRNAs (12):
mmu-miR-466f-5p, mmu-miR-499-5p, mmu-miR-3079-5p, mmu-miR-130b-3p, mmu-miR-208b-3p, mmu-miR-7650-3p, mmu-miR-208a-3p, mmu-miR-301a-3p, mmu-miR-34b-3p, mmu-miR-130a-3p, mmu-miR-1191b-3p, mmu-miR-1224-5p
